Set: digestive tract development (GO:0048565)
Species: Drosophila melanogaster
Database: FlyEnrichr library GO Biological Process GeneRIF Predicted zscore
Set type: genes predicted for the term from their co-expression with genes already linked to it

Genes (39):
mys kto cnk Patronin kibra kug trr Dp1 enok AGO2 mop Pi3K92E gbb aop kuz cora Myo31DF Dark l(2)gd1 kst Src42A Kdm2 Pak3 spi Cyfip
Apc Sos RtGEF Hem Polr2A loco Ge-1 Sara shn mib1 Rok SREBP gig Traf4
